Organism: Homo sapiens
Source: Enrichr library lncHUB lncRNA Co-Expression
Set type: genes whose expression correlates most with the named gene across public RNA-seq samples
Resource: https://amp.pharm.mssm.edu/lnchub/

Genes (100):
REEP2 PCDHGA6 CADM2 MIR9-1HG ASTN1 TSC22D4 BAALC CDH10 CCNI2 DCLK2 NCAM1 NRXN2 PCDHGA8 FAM171B MAPK8IP1 LSAMP DNAJC18 PCDHGC3 GPR158 APC2 PHYHIPL GPR173 CERS1 PCDHGA11 NIM1K
LHFPL4 FEZ1 FAM181B HEPACAM GPR162 CACNG7 GPR37L1 PCDHGB2 TRIM9 LRRC4B THRA NRCAM HEPN1 ATP1B2 CLIP3 SYT11 DNER RUFY3 PCDHGA9 PCDHGB3 RND2 GFAP PCDHGC5 TUBB2B ADGRB3
NAP1L3 SMIM45 PCDHGA12 APBA2 PCDHGA1 PCDHGB7 NOVA2 PCDHGA10 SERP2 GNAO1 PCDHGB1 PCDHGA5 DPP6 GDF1 PCDHGB4 SRI PCDHGB6 TSPAN7 RFX4 CLIP2 RAB39B GRIA4 PCDHGB5 SCD5 SCG3
PPP2R2B VXN GRIA3 FMN2 FXYD6 LASP1NB PCDHGA2 PCDHGA7 NLGN3 PEA15 GDI1 JAKMIP2 GRIK4 CRMP1 RFTN2 CLASP2 CTNND2 RAB41 GPM6B JAM2 KCNJ10 PCDHGC4 PCDHGA3 PCDHGA4 GPM6A

Gene list: LINC01516
